Organism: Danio rerio
Source: Gene Ontology annotations
Aspect: molecular function
Evidence codes: IEA electronic annotation; ISS sequence or structural similarity

Genes annotated directly (3):
- kmt5b (lysine methyltransferase 5B): enables, IEA; ISS
- kmt5c (lysine methyltransferase 5C): enables, IEA
- prdm9 (PR domain containing 9): enables, IEA; ISS

GO term: histone H4K20me methyltransferase activity
Catalysis of the reaction: N(6)-methyl-L-lysyl(20)-[histone H4] + S-adenosyl-L-methionine = H+ + N(6),N(6)-dimethyl-L-lysyl(20)-[histone H4] + S-adenosyl-L-homocysteine. This reaction is the addition of a methyl group to the monomethylated lysine residue at position 20 of histone H4, producing H4K20me2.
Identifier: GO:0140941
Synonyms: histone H4 methyl lysine(20) N-methyltransferase activity (H4-K20 specific); histone H4K20me methylase activity
Parent terms: is a histone H4K20 methyltransferase activity
